Organism: Homo sapiens
Source: GenCC gene-disease validity submissions

Genes (1):
- ATM (ATM serine/threonine kinase): definitive (autosomal recessive, Ambry Genetics); definitive (autosomal recessive, ClinGen) PMID:7792600 PMID:8661102; strong (autosomal recessive, Genomics England PanelApp); strong (autosomal recessive, Labcorp Genetics (formerly Invitae)) PMID:1975092 PMID:2220826; 5 more

Disease: ataxia telangiectasia
Identifier: MONDO:0008840
